Gene list: DOK
Species: Homo sapiens
Database: Harmonizome dataset Klijn et al., Nat. Biotechnol., 2015 Cell Line Gene Expression Profiles
Set type: cell line
Association: gene-cell line associations by differential expression of gene across cell lines
Measurement: gene expression by RNA-seq

High expression (354):
RGP1, ATOSB, CREB3, ARHGEF39, STOML2, VCP, PIGO, TLN1, MSMP, ZNF812P, FANCG, TESK1, MIR4667, KCTD11, TNK1, IFFO2, KRT10, CIMIP2B, TMEM138, CCDC107, RANGAP1, BRMS1, GLIPR1, SLC2A9, SOX15,
HRAS, PTPRK, MYO1B, PLCXD2, SLC31A2, MICALL1, PLSCR3, HPS6, DAB2IP, LAMA3, COL17A1, TMEM256-PLSCR3, FGF11, PORCN, PDLIM1, ULBP2, HMOX2, MEAK7, MUL1, CLMB, CDH3, ZNF488, PAK6, TAX1BP3, LOC100131262,
FAT2, SLC7A5, HINT2, PPP4R1, PROM2, C1QTNF6, S100A2, PI4K2A, DUOX1, SERINC2, PANX1, BLCAP, GBA2, SRC, EXT2, USP31, CLTB, ARFRP1, SLC2A6, NDFIP2, LAMB3, PEDS1, RPS6KA4, DDR1, TMEM102,
PAQR7, TPM2, URGCP, LAMC2, CYB561A3, LIMK2, DGCR11, PKP3, TAP2, SLC3A2, EGFR, DLK2, FEZ1, CNOT12, CARD10, SAMD9, MIEF2, SLC37A2, P2RX5-TAX1BP3, PLCH2, FERMT1, KIAA0753, SERPINB8, ACTA1, ZDHHC12,
EXOC6B, CAV2, FBXL18, C1orf74, SDC4, CROT, CHURC1, FSCN1, DNAPTP3, MICAL2, PERP, N4BP1, OLFML2A, TMEM40, GM2A, DISP2, ENTPD7, ZNF707, TTC12, GOPC, SFN, INAFM2, AMOTL1, TUBA4A, ERAP2,
KCTD12, RAET1G, ZNF213, MAEA, ADK, CHRNB1, FADS3, MAVS, ITGB4, AFAP1L2, TAGLN, TLL2, SIRPB2, ABAT, GTF2F2, CYP1A1, DCBLD1, OTUB1, DNAJC5, MATCAP2, BICD2, NECTIN1, SEC14L2, TRIM22, CFAP251,
DNAJB2, FAM110A, HAS3, MRTFA, CFAP57, ERCC6, ITCH, AJUBA, PLAAT4, ZNFX1, THSD1, PRNP, JAG1, EDARADD, FBLIM1, SPOCK1, LRRC8A, DBNL, TINAGL1, TOMM34, ITGA6, IL4R, TMEM250, ATRN, PTGFRN,
CAPN1, KRR1, RIPOR1, TNFAIP1, STX6, EIF6, ACTN1, SLC38A5, KRABD3, CAV1, UPK2, ASCC3, SCPEP1, ADIRF-AS1, CFAP157, RUSC2, CLTRN, SH3BP1, PDGFB, CARD14, SH3PXD2A, IL20RB, RAB22A, MGME1, LEMD2,
GSDMA, F3, BTBD10, ADIRF, ARTN, MATN2, KLF7, NSFL1C, LUZP1, CYB5R1, DSE, HACD2, MYH9, LIAT1, NOP9, MARVELD1, RXRA, ZC3H12A, LPCAT2, DUSP11, CAB39, CENPB, NNAT, ANKEF1, SLC9A1,
LLGL1, CRYBG1, CAGE1, CDH4, GBP1, NDE1, ENTPD3, EI24, VAV2, SNORD14E, ITM2B, SLC5A10, TRMT6, UCHL3, PSTPIP2, SNN, ARL4D, KCNJ5-AS1, ANKRD65, JPT2, FRMD8, PPP4R4, ZBTB4, MINK1, ANLN,
CHRNA10, PPIF, MAP7D1, KCTD5, MT2A, LYPD3, RNF26, INAVA, ACER3, MAOA, DDX60, CTSB, PMEPA1, TRIM6, TP53, ATP10D, TOLLIP, MGAT1, FLII, ANKRD42, ADAM8, ABHD16B, SOX7, CLSTN1, TAGLN2,
ALOXE3, KIF3B, UNC13B, AGAP11, PHRF1, WRAP53, SLC36A1, THBS1, PARD6G, SNX19, RBL1, DDX19A, JAG2, TNC, PGBD3, SDC1, RASIP1, PGM2, CACUL1, TRIM6-TRIM34, NCF2, STK35, JUP, STARD13, PRICKLE3,
DENND2C, TRIM17, NIPAL1, SERPINF2, MCC, KRT80, SNORD17, SEC16A, SACK1G, SNX33, BAK1, TASP1, PARP12, NGFR, UBA6, PSMF1, MMRN2, STK3, FHOD3, EPS8L2, CAMK2A, IPPK, PREP, CARD6, CHPF,
ZDHHC5, RAB12, ARMH3, COL16A1, ARPC2, PCSK7, CWF19L2, SACK1H, GSDME, FKBP1A, MED22, APOL4, ZNF410, NXN, APLN, ESF1, ANKLE2, MMP14, FANK1, CD72, PITPNA, REEP3, RAPGEF3, TBC1D2, PTPN1,
ADAMTSL4, FZD6, AP5Z1, LOC100132240

Low expression (616):
FAM86B3P TMCC1-DT NLGN3 JADE1 LRRC75A ZNF808 A1BG-AS1 DHRS7B GK ACP4 ARMCX3-AS1 SOAT2 IRAK1BP1 EIF1B PRPH MAGI2 ERP29 RNF157-AS1 SLC26A5 LAMB2P1 DNAJC19 UCN ASB14 FHIT ARMCX3
ZBTB11 TOMM70 CCNB3 DNAH14 SSBP4 ZNF585B CCDC7 GPR160 SLC25A41 CRACD HIGD2A APPL1 ASIC3 LOC100129924 PTPN18 TBL1X RGS9BP EPOR CCDC102B GPD1L CMTM7 TCP10L TLR9 CEP68 GTF2H2C
TAMALIN DZIP3 HSD11B1L MERTK SH3BGR DICER1-AS1 PCYOX1L FTCD ZNF93 RNF122 GPR179 PCNP PCBP1-AS1 PCDHB13 MISO1 CHST5 RFX7 ODAD3 RNF138P1 UBE2R2 LOC100653061 POLR2H ZBED3-AS1 SOD1 NSUN3
LINC00852 RNF157 PPM1N NFX1 ATG4D C9orf40 LINC00663 ATPAF1 ZNF461 ACVR2B-AS1 KCNE2 DDC OSGEPL1 RAD23A KLHL10 MAST1 AQP1 LOC401068 ATP6AP1L SNAPC3 KCNN1 CGREF1 REPIN1 EIF4A2 CGGBP1
COX5B RIMKLA BLMH LOC100507373 VN1R1 BANP GMCL1 SNORD94 KLHL41 EPS15L1 NT5M DLGAP3 ZNF862 RASSF3 LOC643770 MRPL34 TFDP2 COA5 RNF123 ZNF497 LOC389765 TMEM170B URB1-DT CLGN PTCH2
CMSS1 MIR4469 POMGNT2 CACNB4 RPL24 MEIG1 CLPP CCDC30 GALM KCTD6 SEC13 NDUFB5 ZNF670-ZNF695 DPY19L3 CRAT NLRC3 GXYLT1 ZBED3 ZNF268 RFX5 ROCK1P1 PKN1 DCP1A GARNL3 RPS27
GALK1 SFMBT1 STOX1 RNF32-DT BRK1 ZNF507 ASIC1 VPS8 ZNF420 ATP5MC2 ABHD10 NUDT2 UBXN8 SCMH1 SCARNA2 SCAMP5 ATP5F1B KRI1 PRKX SNHG33 NCKAP1L DNAJB13 SIGLEC10 ALKBH7 FLOT1
PDE4C E2F6 DERL3 COMMD3-BMI1 MIR570HG NKD2 COX7A2L NKAIN1 MLLT10 ZNF621 PRORSD1P STAB2 CBS ZNF253 PDIA5 TEX19 NDUFA6-DT HYAL3 SYCE2 CMC1 TMEM135 HLTF SEPTIN1 TKTL1 TMEM231
USP30 ZNF813 PSPN RAF1 XAB2 ACAP2 RTBDN TIA1 PLXND1 AZI2 RNF170 BMP8B LOC407835 BMI1 ZNF160 KHK GPAT4 FBXW8 ADGRL1 LOC728752 MTFR1L DHX30 KAT2B PDHB LARP1B
HHEX SENP7 FBXO33 ZNF414 AXIN2 TNFSF4 TOP2B WDSUB1 LOC338667 CAMK2D SLFNL1-AS1 SMU1 PSD DIAPH2 C1QL4 ZNF615 SEMA3G MGC16142 SUGP1 COPS7B NDUFA1 HSD17B14 METTL21A ASTN2 ABHD14B
ZNF84 LOC401127 ANAPC5 TRNT1 STT3B RAB5A VDAC3 ZNF483 ARHGAP9 TAMM41 SLC46A3 GOLM2 THAP1 OXNAD1 PMS1 NUDT17 NT5DC3 HSP90B3P LOC100506469 TTC3 DHPS KDM3A ANK2 HDAC4 CEP112
ZNF546 PIERCE2 ZNF695 MSL3B ZNF611 SUPT7L TEKT4P2 FMC1 RTN4RL2 ZNF225 FAM86C2P MIR4800 ABCA3 C2orf72 DPY19L2P2 C19orf38 COX6B1 GREB1 MIR600 THUMPD3 ACBD5 EPCIP-AS1 ACOX2 BAG2 PSIP1
KLHL15 MDM4 MRPS25 RRAGD COX7A1 MAPT THNSL1 LPIN1 ATXN2 OSBPL9 ZNF445 ADGRA2 THBS4 FBXO11 WDR41 ELP6 XPC TBCCD1 SCLY POFUT3 NDUFA13 MAP1S UBA5 COQ8B GEMIN7
CEP97 PARD3 MTPAP FNTA SETD5 MARCHF2 TRIM54 STAC2 RPS16 LRRIQ3 MACIR LOC100506674 DNAJC27 UBE2E1 BAG4 VPS37D PALD1 RFC4 NOAZFP NDUFAF3 MORF4L2-AS1 ZCCHC7 PDE12 LOC100506551 CCDC112
ZBTB20 TMEM147 ZNF83 MAST3 TMEM131L DNAH1 NDUFB6 MLXIPL HSDL2-AS1 C6orf52 ZNF518A NDUFS7 ZFP14 SELENOK COX7C IQCN ASB8 KIF9-AS1 LINC02878 NSUN6 PHOSPHO2-KLHL23 AGBL5 LINC00938 ICA1 PCGF1
SNTB1 SETMAR SNRNP27 CELF3 ZNF614 PARPBP TRMT10C TMEM169 LOC100129534 C22orf15 SNORA53 RAB3A C20orf96 CD302 HSD17B11 LONP1 IP6K2 CHTOP ZMYND12 MSL2 OXSM GPI RPLP0 EFNA2 ZNF525
TMEM116 USP19 ZNF383 AGTPBP1 ADAM11 ATP5F1C CPOX ANKRD53 ANKRD44 ZSCAN21 OCEL1 LOC728743 RGL3 ATP5PO FKBP7 SEMA6A HSPB6 SENP2 LOC390937 EPC1 KLHL23 PGBD2 CD320 TOPORS SMCO4
CCNY SUCLG1 FXR1 SMIM7 NDUFAF7 AKAP8L WAC MGST1 ESCO1 SSPOP GKAP1 TGFBR3 DNAJC12 DUSP19 ARL5A UBA52 USP13 RPL35A PIK3AP1 MTR GSTA4 LOC728613 CPLX1 SDHAP3 SNAI3-AS1
IGIP CIAO1 ASNSD1 CLDN15 ORMDL1 ATP5MC3 CDK4 NPAS1 NGLY1 LSM1 NDUFC1 SGO1 LINC01023 LY75-CD302 PAN2 SLC26A10P AKAP19 EXTL2 ZNF280C MTHFR SARAF LOC100130219 ADAM22 ATF2 HCFC1R1
PP2D1 ZNF425 TTC28 PHYH MEI1 PUDP SRRM5 BSN LINC00339 PRMT6 ANKRD26 SLC51A RN7SK RNU2-1 PHYKPL ARL6 NR2C2 PRR3 NISCH RNU2-2 ZNF30 AAAS NLRC4 POGZ IP6K1
CCER2 CARMIL3 FBH1 LEPROTL1 HSPA13 ZKSCAN8P1 XPOT FOXN2 LOC100507462 HACL1 URI1 DOK1 EMID1 SNAI1 GHRLOS EIF2B5 PCDHB10 UBP1 C2 NSD3 SLC25A42 LOC100506472 LOC283335 NCOA1 MEF2B
TIMCC WDR48 MAP2K2 ZNF610 BLTP3A RHOA SPTBN4 KEAP1 ANKRD28 CRBN PIAS2 ZNF493 RGS11 PIP4K2A GHRL QTGAL NUDT9 STK17B BTBD18 RMND5B VWA5B2 TMTC4 METTL6 SDHAF4 NCBP2AS2
RRAGB RITA1 MIR4461 RBAKDN ID2-AS1 RPL15 SACM1L BNIP1 GATAD2B PMCH SATL1 A1BG MYG1 DMAC1 ZNF816 AKAP5 CHRM4 AMDHD1 SLC43A1 CDNF SMA4 RNFT2 C15orf61 ZNF506 RNF168
FBXL12 ASNS TRIM24 TMEM187 SEC61A2 SCAP TNKS COX20 MAN1C1 PXYLP1 GP1BA DYNC1LI1 TMEM161A SUZ12P1 ENPP1 ZNF775 YJU2B GTPBP3 RIC8B ANO7 MPHOSPH10 ZKSCAN3 ZNF181 ENDOV POU6F1
RPIA RNASEH1-DT PECR MTMR4 MVB12A CDON LSM7 ZNF226 EPB41 ABI2 TCAIM PUM2 C19orf44 CIDEC COMMD3 CEP19
